# half

Organism: Homo sapiens
Source: Harmonizome dataset GeneRIF Biological Term Annotations
Set type: biological term
Association: gene-biological term associations from literature-supported statements describing functions of genes
Measurement: association by literature curation

Genes (197):
RGS4 SOX9 F9 MCL1 SERPINC1 MYOC IDH1 NRAS BMP2 GJA3 PARP1 GSTM1 HDAC6 JAK2 ARID1A CCL19 APOE PFN3 CD44 CYP1B1 GSTT1 S100B CDKN2A GAST ADRA2C
PTTG1 RIGI MME GATA2 CERS2 ARSA INHBA BMP5 CYP2C19 GH1 LRP1 BAP1 IWS1 S100A4 EPOR LGALS3BP NUP98 MTHFR PBRM1 LACRT PGR RELA SLC6A8 EPO SIGMAR1
OCLN MYBPC3 IL33R PTPN11 TAF5 HOXD13 APOBEC3F CDC25A PKP2 GSN ABCA4 MCM2 DNMT3L GHRL DNAH11 F11 APC POT1 RFXAP CXXC1 PARP2 GJA4 CCKBR SERPINF2 ATP1A1
UBE3D VPS35 EGFR CBY1 IGFBP5 PIM1 PIK3CG APOC3 GPS1 POU2F2 ESR2 NOS2 TP53 KRAS ESR1 PEX5 HCRT DRD2 PRTN3 PTEN PYY FLT3 COL7A1 IL5 AIP
CRH HK2 ABCD3 SPI1 HNF1B ADIPOQ CDK2 MEN1 DICER1 RHO LRRK2 FBN1 SLC2A1 MSH2 THBS1 TYR DSC3 DAB1 TNRC6A OCA2 F5 CLCN1 NXF1 PHEX MLH1
RBX1 CERS6 TNF H4C16 B2M RHBDF1 SLC38A1 GSK3B SCN10A DYNLT1 CPB2 ABCB1 IFNG GJB2 ATP7B SOX7 SLC45A2 METAP2 DYNLT3 OPRM1 IGHE PBOV1 BRAF DDX28 NPPB
STAT3 VPS29 PPARG PMP22 VIM ABCD1 ATP1A3 ABCD2 ERCC3 F3 GNAQ SDHB BMP7 ARRB1 CCND2 FHL2 GNRHR IDS CHFR PTH TYRP1 APOBEC3G DNAH5 AGO2 HIRA
CERKL CRP DMD CDC73 GNRH1 SHOX CTNNB1 PTGS2 TERT CEP83 MT-CYB PTGER4 MET FPR1 MAPKAPK3 HAND1 VTCN1 TRMU KRT17 C9orf72 IL6 APP
